Organism: Homo sapiens
Source: Harmonizome dataset GO Biological Process Annotations 2023
Set type: biological process
Association: gene-biological process associations from curated gene annotations
Measurement: association by literature curation

Genes (60):
CAVIN1, CCNH, CDK7, CDK9, CRCP, E2F2, E2F3, ELOA, ELOB, ELOC, ERCC3, GTF2A2, GTF2B, GTF2E1, GTF2E2, GTF2F1, GTF2F2, GTF2H2, GTF3C1, MAZ, MED17, MED23, MED26, MED27, MED7,
NAT14, NCOA6, PAAF1, POLR2D, POLR2G, POLR2I, POLR3H, POLRMT, PPARGC1A, RRN3, RRN3P2, RSF1, SMARCA5, TAF1, TAF10, TAF11, TAF12, TAF13, TAF1C, TAF2, TAF4, TAF4B, TAF5, TAF6, TAF7,
TAF8, TBP, TBPL1, TBPL2, TFAM, TFB1M, TFB2M, UBTF, ZFP36L1, ZFP36L2

Gene list: DNA-templated transcription initiation
Any process involved in the assembly of the RNA polymerase preinitiation complex (PIC) at the core promoter region of a DNA template, resulting in the subsequent synthesis of RNA from that promoter. The initiation phase includes PIC assembly and the formation of the first few bonds in the RNA chain, including abortive initiation, which occurs when the first few nucleotides are repeatedly synthesized and then released. The initiation phase ends just before and does not include promoter clearance, or release, which is the transition between the initiation and elongation phases of transcription. (Gene Ontology, GO_0006352)
Link: http://amigo.geneontology.org/amigo/term/GO_0006352
